Organism: Mus musculus
Source: Gene Ontology annotations
Aspect: biological process
Evidence codes: IEA electronic annotation; ISO sequence orthology

Genes annotated directly (2):
- Gata2 (GATA binding protein 2): involved in, IEA; ISO
- Gata1 (GATA binding protein 1): involved in, IEA; ISO

GO term: eosinophil fate commitment
The process in which the developmental fate of a cell becomes restricted such that it will develop into a eosinophil cell. A eosinophil is any of the immature or mature forms of a granular leukocyte with a nucleus that usually has two lobes connected by one or more slender threads of chromatin, and cytoplasm containing coarse, round granules that are uniform in size and which can be stained by the dye eosin.
Identifier: GO:0035854
Synonyms: eosinophil cell fate commitment
Parent terms: is a cell fate commitment; part of eosinophil differentiation
